# cellular response to misfolded protein (GO:0071218)

Organism: Danio rerio
Source: FishEnrichr library GO Biological Process 2018
Set type: genes annotated to a Gene Ontology biological process

Genes (13):
ankzf1, bag6l, pomt2, rnf185, rnf5, sdf2, sdf2l1, ube2w, ube2wb, uggt1, uggt2, vcp, zgc:136908
